TCF23 (transcription factor 23)
Homo sapiens, ChEA3, GTEx co-expression library

Content: the 300 genes whose expression follows the factor's most closely across GTEx samples

Co-expressed genes (300):
RAP2C, GPR161, WT1, FRMD6-AS2, HOXA11, FRMD7, KCNG1, HOXD3, STK26, EMX2, LINGO2, HOXD4, RSPO1, IL17RD, PBX1, TMEM200B, SULF2, OSR2, WT1-AS, TIPE3, BNC2, HOXD10, RERG, GLRA4, DENND2B,
SYTL4, IGFBP5, LINC02310, PTK7, TCEAL4, RAP2C-AS1, ALX3, EMX2OS, PGR, KLHL13, ESR1, ADAMTS19, TCEAL1, HOXD9, TSHZ3, HOXD11, TRPC4, TBL1X, PTGER3, HOXA10, POMGNT2, SERTM1, ADAMTS19-AS1, SNCAIP, DIO3OS,
SLC37A3, DCHS1, ALDH1A2, ATP2B4, MAMDC2, SUPT20HL2, RAMP1, SLC7A3, ZNF516, SHISAL1, RAB11FIP2, TAB3, GUCY1A2, BCL9, TMEM200A, CUX1, FOXL2NB, EPHB4, VPS13B, CDON, ISLR, FOXL2, ZFTA, DCAF12L2, ENPP1,
EMILIN1, LINC01391, GAS1, MEIS3, TMEM158, SLC24A3, CDKL1, SLC25A17, AXIN2, RAD51B, PWWP3B, RAI2, LINC01656, GLI3, MASP1, SSC5D, C1GALT1C1L, LINC00908, HCG11, MSH6, TBC1D1, TTC28, MORF4L2, GASK1A, ZNF503,
EDNRA, SFT2D2, ACSM3, SUPT20HL1, REV3L, MRGPRF, MEIS1, GLI2, PCDHA3, SETMAR, SPART-AS1, MOXD1, MEX3A, LONRF2, AKAP13, PTGIS, SINHCAF, FXYD6, SMARCE1, HUNK, PRLR, POGLUT3, SLC7A8, LINC01489, ANGPTL1,
GLB1L2, GREB1, PCDHB5, XIST, NFATC4, GAS1RR, NXNL2, PCDHB15, FBXL22, LINC01139, RAB40A, ROR2, TEX15, AR, ST13, MAOB, HOXD8, DET1, ZNF496, PCDHB7, CALHM2, GNA14, FKBP7, MITF, FBXL7,
SNAPC2, TMEM98, CEP135, KCNMA1, TGFB1I1, ZFX, TCEAL3, CLSTN2, BNC2-AS1, POGLUT2, GJC1, TMEM18, COL5A1, KANK2, PCDHB12, LEFTY2, ZBTB12, MYLK, LRRN4CL, ARX, MYADM, PRDM5, LINC01237, PDGFRA, ZBTB8A,
ATP8B2, MFAP5, CD81, CPZ, COL6A1, LINC00605, P3H3, ADGRG4, MINAR2, SERTM2, LINC02171, NCAM1-AS1, LINC02021, LINC01798, PKD2, NR2F2, MATN2, ZNF660, PAWR, SNHG32, ADGRA2, RASL11B, MCC, AFAP1-AS1, ZNF665,
LRP6, KCNMA1-AS1, RBP1, PCOLCE-AS1, OPTC, TMEM123, HNRNPA0, ZNF500, KLHDC8A, GATA2, BOC, DNM3OS, IRAK1BP1, LINC01359, ZFPM2, RPRM, CCDC8, PLEKHH2, DCAF16, IPO9-AS1, BTBD19, POLDIP3, ZNF214, DVL2, SENP7,
ZNF559, WFS1, PTMS, SMO, HNRNPA1, ZNF512, SIMC1, CNTROB, KCNQ1OT1, SOCS2-AS1, BTNL2, KDR, MUS81, LHX9, NLGN2, MEIS2, KHDRBS1, PROK1, MMP23B, ZNF618, NRP2, WFIKKN2, PCDHB3, ZNF727, ZMIZ1,
LINC02102, JAZF1, PDGFC, TSPAN2, OR11H7, PDS5B, NRK, MDK, STAT5B, OLFML3, UBXN8, EBF4, TIA1, TGIF2, ADAM33, TRPC1, WDR35, ZNF558, RSPO3, THBS3, THUMPD1, CSRP1, URB1, KCNE4, NYNRIN,
SOX4, NR2F2-AS1, SLF2, DHFR2, CTF1, ZYX, UBE2Q2P1, HCFC1, LCN6, BAG2, FLNA, TNRC18, ACTA2, RBMX, SOX13, RPL5, LIPI, UBE2I, RAB23, PDZRN3, CAPN6, ZNF333, CACNB3, ITGA11, SIGLEC11
